external side of plasma membrane
Canis lupus familiaris, Gene Ontology annotations

The leaflet of the plasma membrane that faces the extracellular side of the cell, including any protein embedded in, attached to, or peripherally associated with it.

Identifier: GO:0009897
Synonyms: external leaflet of plasma membrane; outer surface of cytoplasmic membrane
Parent terms: is a side of membrane; part of plasma membrane; part of cell surface
Child terms with annotated genes: external side of apical plasma membrane (1)
Aspect: cellular component
Evidence codes: IBA biological aspect of ancestor; IDA direct assay; IEA electronic annotation; ISA sequence alignment; ISS sequence or structural similarity

Genes annotated directly (6):
- CCR5 (C-C motif chemokine receptor 5): is active in, IBA | located in, ISS; IEA
- CD34 (CD34 molecule): located in, IEA; ISS
- CNTFR (ciliary neurotrophic factor receptor): is active in, IBA | located in, ISS; IEA
- F2 (coagulation factor II, thrombin): colocalizes with, IEA
- GP2 (glycoprotein 2): located in, IDA PMID:2011597
- KCNMA1 (potassium calcium-activated channel subfamily M alpha 1): located in, ISA PMID:8973172

Genes annotated directly: located in, IEA (132):
A0A8I3MHS7, A0A8I3N5K8, A0A8I3P5W8, A0A8I3Q360, A0A8I3Q4C9, A0A8I3RZ11, ABCA1, ACE, AGTR1, AGTR2, ALCAM, AMOT, ANPEP, ANTXR1, ANTXR2, ASTN1, B2M, BDKRB1, BDKRB2, BMPR1A, BTNL2, CALR, CCR9, CD14, CD19,
CD1A8, CD1B, CD226, CD244, CD274, CD36, CD4, CD40LG, CD5, CD80, CD84, CD8A, CD9, CDH13, CDH5, CHRNA4, CHRNA7, CLEC2D, CSF3R, CTSK, CXCL10, CXCR4, DAG1, DNAI2, EFNA5,
ENG, ENPEP, FAS, FASLG, FCER2, FCRL1, FCRL2, FCRL5, FCRLA, FGB, FGG, GFRA2, GLRA1, GPC4, GPR25, GSR, ICOS, IGSF21, IL13, IL3RA, IL6ST, ITGA1, ITGA10, ITGA11, ITGA2,
ITGA2B, ITGA3, ITGA4, ITGA5, ITGA6, ITGA7, ITGA8, ITGA9, ITGAD, ITGAE, ITGAL, ITGAM, ITGAV, ITGB1, ITGB6, IZUMO1R, KIT, LAG3, LAMP1, LOC106557878, LOC111093726, LOC119876868, LOC476816, LOC609612, MCAM,
MFGE8, NCAM1, NEU3, NLGN1, P2RX1, PDGFRA, PTPRC, ROBO4, RTBDN, RTN4R, RXFP3, S1PR1, SCNN1A, SCNN1B, SCNN1G, SCUBE1, SDC1, SERPINA5, SLC22A11, SLC4A3, SPA17, TGFBR2, TGFBR3, THBS1, TLR4,
TLR8, TMC1, TMEM123, TNF, TNFRSF9, TRDC, TRPM8

Genes annotated directly: is active in, IBA | located in, IEA (132):
- A0A8I3N5M8
- A0A8I3NGL4
- A0A8I3NRG2
- A0A8I3P6P0
- A0A8I3P952
- A0A8I3Q1J0
- A0A8I3Q225
- A0A8I3QCN3
- A0A8I3RZG6
- A0A8I3S364
- A0A8I3S4T9
- A0A8I3S664
- A0A8I3S791
- A0A8I3SA57
- ACKR4 (atypical chemokine receptor 4)
- ADA (adenosine deaminase)
- ADAM1A (ADAM metallopeptidase domain 1A)
- ADAM20 (ADAM metallopeptidase domain 20)
- ADAM21 (ADAM metallopeptidase domain 21)
- ADAM29 (ADAM metallopeptidase domain 29)
- ADGRA3 (adhesion G protein-coupled receptor A3)
- ATP6AP2 (ATPase H+ transporting accessory protein 2)
- AZGP1 (alpha-2-glycoprotein 1, zinc-binding)
- BTN1A1 (butyrophilin subfamily 1 member A1)
- BTN2A2
- BTNL9 (butyrophilin like 9)
- CCR1 (chemokine (C-C motif) receptor 1)
- CCR10 (C-C motif chemokine receptor 10)
- CCR2 (C-C motif chemokine receptor 2)
- CCR3 (C-C motif chemokine receptor 3)
- CCR4 (C-C motif chemokine receptor 4)
- CCR6 (C-C motif chemokine receptor 6)
- CCR7 (C-C motif chemokine receptor 7)
- CCRL2 (C-C motif chemokine receptor like 2)
- CD1D (CD1d molecule)
- CD2 (CD2 molecule)
- CD22 (CD22 molecule)
- CD24 (CD24 molecule)
- CD248 (CD248 molecule)
- CD27 (CD27 molecule)
- CD276 (CD276 molecule)
- CD28 (CD28 molecule)
- CD3D (CD3 delta subunit of T-cell receptor complex)
- CD3E (CD3 epsilon subunit of T-cell receptor complex)
- CD3G (CD3 gamma subunit of T-cell receptor complex)
- CD40 (CD40 molecule)
- CD79A (CD79a molecule)
- CD79B (CD79b molecule)
- CD86 (CD86 molecule)
- CLEC12B (C-type lectin domain family 12 member B)
- CRLF1 (cytokine receptor like factor 1)
- CRLF2 (cytokine receptor like factor 2)
- CSF2RA (colony stimulating factor 2 receptor subunit alpha)
- CSF2RB (colony stimulating factor 2 receptor subunit beta)
- CX3CR1 (C-X3-C motif chemokine receptor 1)
- CXCR2 (C-X-C motif chemokine receptor 2)
- CXCR3 (C-X-C motif chemokine receptor 3)
- CXCR5 (C-X-C motif chemokine receptor 5)
- CXCR6 (C-X-C motif chemokine receptor 6)
- DLA-12 (MHC class I DLA-12)
- DLA-79 (MHC class Ib)
- DLA88 (MHC class I DLA-88)
- EPOR (erythropoietin receptor)
- FCER1A (Fc epsilon receptor Ia)
- FCER1G (Fc epsilon receptor Ig)
- FCGR1A (Fc fragment of IgG receptor Ia)
- FCGR2B (Fc fragment of IgG receptor IIb)
- FCGRT (Fc gamma receptor and transporter)
- FCRL4 (Fc receptor like 4)
- FCRL6 (Fc receptor like 6)
- FCRLB (Fc receptor like B)
- GFRA1 (GDNF family receptor alpha 1)
- GFRA4 (GDNF family receptor alpha 4)
- GFRAL (GDNF family receptor alpha like)
- HFE (homeostatic iron regulator)
- ICOSLG (inducible T cell costimulator ligand)
- IL12RB1 (interleukin 12 receptor subunit beta 1)
- IL13RA1 (interleukin 13 receptor subunit alpha 1)
- IL13RA2 (interleukin 13 receptor subunit alpha 2)
- IL21R (interleukin 21 receptor)
- IL2RB (interleukin 2 receptor subunit beta)
- IL2RG (interleukin 2 receptor subunit gamma)
- IL31RA (interleukin 31 receptor A)
- IL4R (interleukin 4 receptor)
- IL5RA (interleukin 5 receptor subunit alpha)
- IL6R (interleukin 6 receptor)
- IL7R (interleukin 7 receptor)
- IL9R (interleukin 9 receptor)
- KLRK1 (killer cell lectin like receptor K1)
- LEPR (leptin receptor)
- LIFR (LIF receptor subunit alpha)
- LOC100683099 (UL16-binding protein 1)
- LOC100686341 (granulocyte-macrophage colony-stimulating factor receptor subunit alpha-like)
- LOC100856021 (butyrophilin subfamily 1 member A1)
- LOC119869018 (disintegrin and metalloproteinase domain-containing protein 29-like)
- LOC119872887 (disintegrin and metalloproteinase domain-containing protein 20-like)
- LOC119876498 (disintegrin and metalloproteinase domain-containing protein 21-like)
- LOC119877581 (disintegrin and metalloproteinase domain-containing protein 1a-like)
- LOC482199 (butyrophilin-like protein 10)
- LOC482200 (butyrophilin-like protein 10)
- LOC486076 (disintegrin and metalloproteinase domain-containing protein 20)
- LOC490399 (Fc receptor-like protein 2)
- LOC611565 (antigen WC1.1-like)
- LY9 (lymphocyte antigen 9)
- MOG (myelin oligodendrocyte glycoprotein)
- MPL (MPL proto-oncogene, thrombopoietin receptor)
- MS4A1 (membrane spanning 4-domains A1)
- MS4A2 (membrane spanning 4-domains A2)
- P18466
- P4HB (prolyl 4-hydroxylase subunit beta)
- PDCD1 (programmed cell death 1)
- PDCD1LG2 (programmed cell death 1 ligand 2)
- PECAM1 (platelet and endothelial cell adhesion molecule 1)
- PLET1 (placenta expressed transcript 1)
- PRLR (prolactin receptor)
- PRND (prion like protein doppel)
- RS1 (retinoschisin 1)
- SELL (selectin L)
- SEMA7A (semaphorin 7A)
- SLAMF1 (signaling lymphocytic activation molecule family member 1)
- SLAMF7 (SLAM family member 7)
- SLAMF9 (SLAM family member 9)
- SPN (sialophorin)
- TFR2 (transferrin receptor 2)
- THY1 (Thy-1 cell surface antigen)
- TNFRSF11A (TNF receptor superfamily member 11a)
- TNFRSF13C (TNF receptor superfamily member 13C)
- TNFRSF14 (TNF receptor superfamily member 14)
- TNFRSF18 (TNF receptor superfamily member 18)
- TNFRSF4 (TNF receptor superfamily member 4)
- VTCN1 (V-set domain containing T cell activation inhibitor 1)
- XCR1 (X-C motif chemokine receptor 1)

Genes annotated directly: is active in, IBA (27):
CLEC4G, A0A8I3P160, ENPP3, VSTM5, IL23R, IL12RB2, MILR1, IL2RA, LOC484865, ERMAP, LOC100682670, SELE, RTN4RL2, ACKR3, TNFRSF13B, HEPACAM, A0A8I3S0D9, SLAMF8, CLEC4F, CLEC17A, CD163, ASGR2, LRRC24, CLEC2B, IL11RA,
OSMR, ASGR1

Genes annotated directly: located in, IEA | is active in, IBA (4):
- CTLA4 (cytotoxic T-lymphocyte associated protein 4)
- GHR (growth hormone receptor)
- LOC478984 (low affinity immunoglobulin gamma Fc region receptor III)
- TFRC (transferrin receptor)

Genes annotated directly: colocalizes with, IBA; IEA | located in, IEA (4):
- LY6G6C (lymphocyte antigen 6 family member G6C)
- LY6G6D (lymphocyte antigen 6 family member G6D)
- LY6G5B (lymphocyte antigen 6 family member G5B)
- LY6G5C (lymphocyte antigen 6 family member G5C)

Genes annotated directly: is active in, IEA (4):
ENTPD1 NT5E TCN2 THBD

Further genes annotated to more specific terms (1):
- LCT (lactase)
